Organism: Arabidopsis thaliana
Source: Gene Ontology annotations
Aspect: molecular function
Evidence codes: IBA biological aspect of ancestor; IEA electronic annotation; TAS traceable author statement

Genes annotated directly (1):
- ECHID (enoyl-CoA hydratase/isomerase D): enables, TAS PMID:20150517; IEA; IBA

GO term: 1,4-dihydroxy-2-naphthoyl-CoA synthase activity
Catalysis of the reaction: 2-succinylbenzoyl-CoA + H+ = 1,4-dihydroxy-2-naphthoyl-CoA + H2O.
Identifier: GO:0008935
Parent terms: is a oxo-acid-lyase activity
